Gene set: PMC8108288-gutjnl-2020-321731supp005.xlsx-LPS Stimulation-Gene Symbol IRF6
Species: Homo sapiens
Database: Enrichr library Rummagene transcription factors
Study: PMC8108288
Set type: gene sets mined from supplementary tables of open-access papers
Resource: https://rummagene.com/

Genes (53):
- ABHD17C (abhydrolase domain containing 17C, depalmitoylase)
- ADAMDEC1 (ADAM like decysin 1)
- CA12 (carbonic anhydrase 12)
- CCL18 (C-C motif chemokine ligand 18)
- CCL22 (C-C motif chemokine ligand 22)
- CCL3 (C-C motif chemokine ligand 3)
- CCL3L1 (C-C motif chemokine ligand 3 like 1)
- CCL3L3 (C-C motif chemokine ligand 3 like 3)
- CCL4 (C-C motif chemokine ligand 4)
- CCL4L1 (C-C motif chemokine ligand 4 like 1)
- CCL4L2 (C-C motif chemokine ligand 4 like 2)
- CD14 (CD14 molecule)
- CD163 (CD163 molecule)
- CD300E (CD300e molecule)
- CD80 (CD80 molecule)
- CEMIP (cell migration inducing hyaluronidase 1)
- CLEC4D (C-type lectin domain family 4 member D)
- CLEC5A (C-type lectin domain containing 5A)
- CSF2 (colony stimulating factor 2)
- CXCL10 (C-X-C motif chemokine ligand 10)
- CXCL11 (C-X-C motif chemokine ligand 11)
- CXCL13 (C-X-C motif chemokine ligand 13)
- CXCL9 (C-X-C motif chemokine ligand 9)
- CYP3A5 (cytochrome P450 family 3 subfamily A member 5)
- DAB2 (DAB adaptor protein 2)
- F3 (coagulation factor III, tissue factor)
- FAM20A (FAM20A golgi associated secretory pathway pseudokinase)
- GBP1 (guanylate binding protein 1)
- GBP2 (guanylate binding protein 2)
- GBP3 (guanylate binding protein 3)
- GBP5 (guanylate binding protein 5)
- IFNG (interferon gamma)
- IL12B (interleukin 12B)
- IL19 (interleukin 19)
- IL1A (interleukin 1 alpha)
- IL23A (interleukin 23 subunit alpha)
- IL24 (interleukin 24)
- IL36G (interleukin 36 gamma)
- INHBA (inhibin subunit beta A)
- ITGAV (integrin subunit alpha V)
- LRP1 (LDL receptor related protein 1)
- MCEMP1 (mast cell expressed membrane protein 1)
- NLRC4 (NLR family CARD domain containing 4)
- SERPINB3 (serpin family B member 3)
- SERPINB4 (serpin family B member 4)
- SH3PXD2B (SH3 and PX domains 2B)
- SLC16A10 (solute carrier family 16 member 10)
- SMPDL3A (sphingomyelin phosphodiesterase acid like 3A)
- TFPI2 (tissue factor pathway inhibitor 2)
- TM4SF1 (transmembrane 4 L six family member 1)
- TNF (tumor necrosis factor)
- TNFRSF21 (TNF receptor superfamily member 21)
- VCAN (versican)
